# DNA strand elongation involved in DNA replication

Organism: Aspergillus nidulans FGSC A4
Source: Gene Ontology annotations
Aspect: biological process
Evidence codes: IBA biological aspect of ancestor; IEA electronic annotation

The process in which an existing DNA strand is extended by activities including the addition of nucleotides to the 3' end of the strand, complementary to an existing template, as part of DNA replication.

Genes annotated directly (5):
- ANIA_05992 (mini-chromosome maintenance complex protein 7): involved in, IBA; IEA
- ANIA_06070 (MCM DNA helicase complex subunit MCM4): involved in, IBA; IEA
- ANIA_07308 (uncharacterized protein): involved in, IBA
- ANIA_10470 (DNA-directed DNA polymerase delta subunit POL31): involved in, IBA
- ANIA_10497 (MCM DNA helicase complex subunit MCM3): involved in, IBA; IEA

Genes annotated directly: involved in, IEA (8):
- ANIA_06303 (replication factor C subunit 1)
- ANIA_00228 (MCM DNA helicase complex subunit MCM6)
- ANIA_02969 (replication factor C subunit 2)
- ANIA_05617 (ssDNA-dependent ATPase MGS1)
- ANIA_08064 (replication factor C subunit 3)
- ANIA_00253 (DNA topoisomerase 1)
- ANIA_02491 (MCM DNA helicase complex subunit MCM2)
- ANIA_06300 (replication factor C subunit 5)

Further genes annotated to more specific terms (11):
ANIA_03653, ANIA_04883, ANIA_06069, ANIA_06517, ANIA_07325, ANIA_10076, ANIA_10635, ANIA_10755, cbfA, pol2, psf1

Identifier: GO:0006271
Synonyms: DNA replication elongation
Parent terms: is a DNA strand elongation; part of DNA-templated DNA replication
Child terms with annotated genes: leading strand elongation (8); lagging strand elongation (7); DNA strand elongation involved in cell cycle DNA replication (6)
